# ADNP2 (ADNP homeobox 2)

Organism: Homo sapiens
Source: ChEA3 tissue library, ovary
Content: genes co-expressed with the factor in samples of this tissue

Co-expressed genes (300):
DNM1L, KPNB1, VCP, MELK, AP3S1, CDCA2, GNG12, PSMD1, EIF5, NAE1, CLTC, RIOX1, RP11-235D19.4, TCP1, AGPS, DHRS2, FECH, CTD-2287O16.3, TLCD4-RWDD3, CPSF4L, ICMT, SYT16, MRPS27, CEP78, FGF2,
RPAP3, RARS1P1, BLMH, CCDC68, CCNT1, CLMP, ZFP91, ERBB2, ACSL3, CTNNA1, OR52Q1P, RP11-1365D11.1, CDC27, YARS2, RP11-447G11.1, SLC71A2, MIB1, AGFG1, MFAP3L, SET, MFF, RRP1B, XRCC6, XRCC5, LDHA,
ACTG1, SH3GL3, CTD-2561J22.3, SMARCE1, PRKAR1A, VDAC1, OR13Z3P, USP7, PBK, PSMD3, FAR1, DENND5B, NEMP1, MCMBP, PNMA1, SNX6P1, CCT2, VCL, SAE1, CTC-352P4.1, H1-6, ZDHHC2, RP11-295P22.2, PTPN11, SEPTIN2,
SLK, BEND6, API5, STRADB, VPS35, MTMR9, PI4K2B, SRSF1, CBX1, KLHL42, BUB1B, TLCD4, SPIN1, CAB39, SUV39H2, AL022067.1, IBTK, CNOT7, TUBA1B, KNSTRN, ZKSCAN8P2, DDX3X, MCM10, FLNA, NUDT21,
TRAPPC10, CTC-479C5.11, BLTP3B, TMED7-TICAM2, YWHAB, GSPT1, BZW1, TCF24, FAM120AOS, CTCF, EIF4G2, ATG12, C18orf54, H2BC14, VAMP3, ALDH18A1, ZNF263, OR13Z2P, NPLOC4, AL590762.7, KIF18BP1, RP11-337C18.4, AFG3L2, CERS2, ABHD3,
ZNF367, SMS, UBFD1, RAP1GDS1, RACGAP1, HSF2, PPP1R1AP2, SOCS6, SERBP1, RP11-598P20.3, GNAI3, SNX9, RHOT1, ANKRD40, YES1, MAPK6, ABCD3, CAPRIN2, GINS1, ZNF410, NUCKS1, MTRF1L, ENO1, KDM1A, SPANXC,
RP11-170N16.2, CFAP97, PSMA1, ETF1, B3GLCT, NRG1, CTD-2666L21.1, MRPL49P2, ID1, RHBDL3, GALNT1, DPY19L1, CCT8, CKAP5, RP11-849F2.7, JPT2, CENPH, DHX15, HAUS1, PRDX1, RAD17, HSPD1, RP11-697E23.1, XRN2, EIF2AK4,
NONO, HDLBP, RP11-325L12.5, SRPK1, MED1, TUBAL3, RP11-21I4.3, TUBB, ZNF726, CCDC137, CENPN, TWF1, DENR, PPP4R1, RP11-717K11.2, CCNB1, RP11-857B24.2, RAN, NEDD1, POLR2B, SPAG5, HSPA8, RP11-187C18.3, ATMIN, UBA6,
AGPAT5, AC011043.1, GOLM1, H2BC17, AATF, HNRNPDL, GIP, RBBP9, CBX5, ACACA, RP11-1021O19.2, UBE2Z, RP11-690D19.4, RP11-588H23.5, FAM169A, USP47, ANO6, TOP2A, CAPRIN1, CDK17, CCNA2, CBFB, RP11-173A8.2, H3C2, DHX9,
GYG1P2, NCAPG, NUTF2, UBAP1, MLEC, SLC25A14P1, MIEN1, TNPO1, H2AC14, GRSF1, BNIP2, S100A6, ITGB1, QKI, TSN, H3C3, IARS2, CXADRP1, RP11-278C7.2, DYNC1LI2, METTL4, NF2, WSB2, CDC6, DHFR,
IPO11, RAD23B, NDC1, PGM3, NAA35, BNIP3P26, SCML2, ELOVL7, RBBP7, SCYL2, TMTC3, SLC25A36P1, C19orf18, SETD9, SC5D, SNX3, ARHGEF12, PPP2CA, MTA2, DHX40, RPF2, HAUS1P1, SHCBP1, SNAPIN, NOL11,
BNIP3P24, AC073415.2, PSMC1, MTCL1, RP11-554D15.2, OR4K12P, AP2B1, EZR, CTD-3018O17.6, RP11-775A1.2, AAGAB, KPNA2, RAB27B, POLDIP3, OSBPL8, PGBD1, RBL1, STMN1P1, METTL23, IFNWP19, FAM168B, NAP1L1, CDK1, AMZ2, CSTF3
